microRNA set: GGAUGAG
Species: Homo sapiens
Database: miEAA, miRBase Seed family mature

microRNAs (2):
- hsa-miR-1255a
- hsa-miR-1255b-5p
